Organism: Homo sapiens
Source: Enrichr library BioPlex 2017
Set type: proteins that physically interact with the named protein or belong to its complex
Resource: http://bioplex.hms.harvard.edu/

Genes (44):
- GADD45GIP1 (GADD45G interacting protein 1)
- MALSU1 (mitochondrial assembly of ribosomal large subunit 1)
- MRPL1 (mitochondrial ribosomal protein L1)
- MRPL10 (mitochondrial ribosomal protein L10)
- MRPL11 (mitochondrial ribosomal protein L11)
- MRPL12 (mitochondrial ribosomal protein L12)
- MRPL13 (mitochondrial ribosomal protein L13)
- MRPL14 (mitochondrial ribosomal protein L14)
- MRPL15 (mitochondrial ribosomal protein L15)
- MRPL16 (mitochondrial ribosomal protein L16)
- MRPL17 (mitochondrial ribosomal protein L17)
- MRPL18 (mitochondrial ribosomal protein L18)
- MRPL19 (mitochondrial ribosomal protein L19)
- MRPL20 (mitochondrial ribosomal protein L20)
- MRPL22 (mitochondrial ribosomal protein L22)
- MRPL24 (mitochondrial ribosomal protein L24)
- MRPL27 (mitochondrial ribosomal protein L27)
- MRPL28 (mitochondrial ribosomal protein L28)
- MRPL3 (mitochondrial ribosomal protein L3)
- MRPL30 (mitochondrial ribosomal protein L30)
- MRPL32 (mitochondrial ribosomal protein L32)
- MRPL34 (mitochondrial ribosomal protein L34)
- MRPL35 (mitochondrial ribosomal protein L35)
- MRPL38 (mitochondrial ribosomal protein L38)
- MRPL39 (mitochondrial ribosomal protein L39)
- MRPL4 (mitochondrial ribosomal protein L4)
- MRPL40 (mitochondrial ribosomal protein L40)
- MRPL42 (mitochondrial ribosomal protein L42)
- MRPL44 (mitochondrial ribosomal protein L44)
- MRPL45 (mitochondrial ribosomal protein L45)
- MRPL46 (mitochondrial ribosomal protein L46)
- MRPL47 (mitochondrial ribosomal protein L47)
- MRPL48 (mitochondrial ribosomal protein L48)
- MRPL49 (mitochondrial ribosomal protein L49)
- MRPL50 (mitochondrial ribosomal protein L50)
- MRPL51 (mitochondrial ribosomal protein L51)
- MRPL55 (mitochondrial ribosomal protein L55)
- MRPL57 (mitochondrial ribosomal protein L57)
- MRPL58 (mitochondrial ribosomal protein L58)
- MRPL9 (mitochondrial ribosomal protein L9)
- MRPS18A (mitochondrial ribosomal protein S18A)
- MRPS30 (mitochondrial ribosomal protein S30)
- NBR1 (NBR1 autophagy cargo receptor)
- PREPL (prolyl endopeptidase like)

Gene set: MRPL41
